Relations of Homo sapiens TPI1 in MSigDB transcription factor motif sets, through Pathway Commons

TPI1 has its expression controlled by ESRRA; FOXA1; GCM1; HNF4A; MAZ; NF1; REPIN1; TCF3.